Organism: Drosophila melanogaster
Source: Alliance of Genome Resources curated wild-type expression
Further genes annotated only to more specific terms: 1166

Genes expressed here (43):
- cry (cryptochrome): (adult stage, northern) PMID:10233998
- homer (homer): (pharate adult stage P12, immunohistochemistry) PMID:11784787; (pharate adult stage P11(i), immunohistochemistry) PMID:11784787; 15 more
- TBPH (TAR DNA-binding protein-43 homolog): (adult stage, immunohistochemistry) PMID:19379745
- usp (ultraspiracle): (adult stage, RT-PCR) PMID:21507325
- subdued (subdued): (adult stage, in situ reporter) PMID:25505177
- Mip (Myoinhibiting peptide precursor): (adult stage, immunohistochemistry) PMID:20308537; (adult stage, in situ reporter) PMID:26948873
- SERCA (Sarco/endoplasmic reticulum Ca(2+)-ATPase): (adult stage, RNA in situ) PMID:7575407
- mthl10 (methuselah-like 10): (adult stage, RT-PCR) PMID:29229844
- Gprk2 (G protein-coupled receptor kinase 2): (adult stage, immunohistochemistry) PMID:9217001
- fru (fruitless): (adult stage, immunohistochemistry) PMID:24440391; (pharate adult stage P8, in situ reporter) PMID:24440391; 2 more
- gce (germ cell-expressed bHLH-PAS): (adult stage, in situ reporter) PMID:28522854
- FoxP (Forkhead box P): (adult stage, in situ reporter) PMID:24747661; (adult stage, immunohistochemistry) PMID:24747661
- Galphaq (G protein alpha subunit q): (adult stage, in situ reporter) PMID:8524786
- CalpA (Calpain-A): (adult stage, immunohistochemistry) PMID:7823949; (adult stage, RNA in situ) PMID:7823949
- caz (cabeza): (adult stage, immunohistochemistry) PMID:22724023
- Apt1 (Acyl-protein thioesterase 1): (adult stage, RNA in situ) PMID:18719403
- Xpac (Xeroderma pigmentosum group A-like): (adult stage, immunohistochemistry) PMID:7673233
- Octalpha2R (alpha2-adrenergic-like octopamine receptor): (adult stage, in situ reporter) PMID:32060912
- cas (castor): (adult stage, in situ reporter) PMID:11335107
- rk (rickets): (adult stage, in situ reporter) PMID:30344016; (pharate adult stage, in situ reporter) PMID:22209908
- Dh44-R1 (Diuretic hormone 44 receptor 1): (adult stage, immunohistochemistry) PMID:15781884
- ChAT (Choline acetyltransferase): (adult stage, in situ reporter) PMID:31810837
- Patsas (patsas): (adult stage, RT-PCR) PMID:18719403
- Rcd-1 (Required for cell differentiation 1): (adult stage, in situ reporter) PMID:22543869
- Cbp53E (Calbindin 53E): (adult stage, RNA in situ) PMID:8478695; (adult stage, immunohistochemistry) PMID:8478695
- Dh31-R (Diuretic hormone 31 Receptor): (adult stage, immunohistochemistry) PMID:15781884
- AstC (Allatostatin C): (adult stage, RNA in situ) PMID:11897399
- Hip14 (Huntingtin-interacting protein 14): (adult stage, RT-PCR) PMID:18719403
- Ms (Myosuppressin): (adult stage, immunohistochemistry) PMID:18972134
- CG1407 (uncharacterized protein): (adult stage, RT-PCR) PMID:18719403
- svr (silver): (adult stage, in situ reporter) PMID:31309630
- lncRNA:mimi (mimi): (adult stage, transcript expression) PMID:36170367
- Syn2 (Syntrophin-like 2): (adult stage, immunohistochemistry) PMID:20632467
- Ogdh (Oxoglutarate dehydrogenase): (adult stage, in situ reporter) PMID:32383294
- Gr32a (Gustatory receptor 32a): (adult stage, in situ reporter) PMID:32770059
- dsx (doublesex): (adult stage, in situ reporter) PMID:31810837; (adult stage, RT-PCR) PMID:12745633; 1 more
- FMRFa (FMRFamide): (adult stage, in situ reporter) PMID:8439413
- GABPI (beta4GalNAcTB pilot): (adult stage, RT-PCR) PMID:18719403
- Nhe3 (Na[+]/H[+] hydrogen exchanger 3): (adult stage, immunohistochemistry) PMID:18628302
- IntS11 (Integrator 11): (adult stage, in situ reporter) PMID:37054711
- Dnz1 (DNZDHHC/NEW1 zinc finger protein 11): (adult stage, RT-PCR) PMID:18719403
- ari-1 (ariadne 1): (adult stage, northern) PMID:10880484
- Rbp9 (RNA-binding protein 9): (pharate adult stage P9, immunohistochemistry) PMID:7680064; (pharate adult stage P8, immunohistochemistry) PMID:7680064; 13 more

Structure: adult central nervous system
Central nervous system of the adult.
Identifier: FBbt:00003623
Synonyms: adult CNS
Parent terms: is a central nervous system; part of adult nervous system
Child terms with annotated genes: adult brain (1177); adult cervical connective (7); adult hypocerebral ganglion (3); adult ventral nerve cord (132); descending neuron of the posterior brain DNp02 (2); descending neuron of the posterior brain DNp05 (1); descending neuron of the posterior brain DNp18 (1); cell body rind of adult central nervous system (435); adult interneuron (202); adult neuropil glial sheath (47); adult neuromere (762); adult CNS glial cell (92); adult subesophageal Leucokinin neuron (1); adult Tachykinin neuron of the central nervous system (1); antennal mechanosensory and motor center AMMC Di4 neuron (1); antennal mechanosensory and motor center AMMC Di6 neuron (1); antennal mechanosensory and motor center AMMC Db1 neuron (1); adult midline of central nervous system (1)
